Relations of Homo sapiens UBE2V1 in MSigDB transcription factor motif sets, through Pathway Commons

UBE2V1 has its expression controlled by SREBF1.